Gene list: OLIG2
Species: Homo sapiens
Database: Harmonizome dataset JASPAR Predicted Human Transcription Factor Targets 2025
Description: oligodendrocyte lineage transcription factor 2. This gene encodes a basic helix-loop-helix transcription factor which is expressed in oligodendroglial tumors of the brain. The protein is an essential regulator of ventral neuroectodermal progenitor cell fate. The gene is involved in a chromosomal translocation t(14;21)(q11.2;q22) associated with T-cell acute lymphoblastic leukemia. Its chromosomal location is within a region of chromosome 21 which has been suggested to play a role in learning deficits associated with Down syndrome. [provided by RefSeq, Jul 2008] (NCBI Entrez Gene Database, 10215)
Link: https://ncbi.nlm.nih.gov/gene/10215
Set type: transcription factor
Association: target gene-transcription factor associations predicted using known transcription factor binding site motifs
Measurement: association by computational motif search

Genes (1018):
H4C15 AKR1C1 NT5C1B-RDH14 PNKD H3C7 PYDC5 LUM RPL10L EFCAB13 UGT2A2 IAPP OR5M1 UBAP1L TRIM40 CYP2C9 FBN2 MAGEB18 OMG ASB17 WNT16 PRKG2 OR1L6 OPN1MW3 BFSP2 SLC39A13-AS1
FGFRL1 MRAS KDM3A RGS21 SLCO1B1 DEFB134 OR8H1 KRT34 HTN1 OR5F1 OR4D1 MEP1A FABP4 CLDN18 CFAP299 VCX HBS1L ARID1B OR56B2 PRKG1 NRSN1 FBF1 SUMF2 LRRN3 KLK1
DEFB104A CXXC1 TOX4 OR10D3 SLC26A3 KRTAP22-2 ENPP6 VRK2 STATH RGS14 ADAMDEC1 LILRB1 COBLL1 CSTA SLC35A1 LRRC8D HSFX3 PWWP3B FAM216B PTP4A1 TSPAN19 LRRIQ1 STRIP1 AGL TRPM1
ISG20 OR4M2B FMO4 CEP97 ADH7 OR2T12 TAFA2 ZNF547 SYT4 SCAPER CPE TTR RGS18 MSR1 AKR1C3 MYH15 OR8G3 RNASE3 FAM13B CCDC112 SLC25A46 ARF6 PLA2G5 SEC16B LRRC19
OR4F15 SIDT1 HTN3 KRTAP19-3 RGS20 TLR7 OR51A2 LCE7A ADGRG4 FSHB FAM217A TRHDE GEN1 FCF1 AREL1 GZMK OLFML3 GTF2H2C CLEC1B OR6N2 KRCC1 SMIM20 UGT2B15 SPTLC3 KRTAP3-2
TMEM51 GNE POU1F1 AMTN VXN ICE1 TMPRSS11F OR11H1 OR11H12 DNAJC12 OR52B2 IDH1 HSPA2 CDH26 SLITRK5 OR11H4 ANKFN1 OR51B2 HTATIP2 PRPS1L1 IL22RA2 ASAH2 SLC2A11 OR2F1 A4GNT
ZSCAN16 DDI2 MRLN CNGA2 TRMU RAD51D FNDC8 RAB14 HHLA1 IFNA8 FOXR2 MOGAT2 THSD1 FAR1 TCEAL6 BPY2C STX19 NGLY1 OR2A2 SLC30A10 NXPE2 TAAR1 TMEM209 PMEL SLC17A1
ZNF211 B4GALT3 SERPINA12 NFIB KCNMB3 C1QTNF7 NT5E ZNF140 OR10J1 NPIPB13 CAVIN4 ANKDD1B F13B ZFP2 IFNW1 ZBTB10 KRTAP19-2 AREG RGPD5 PRR23D2 ZNF614 SLC15A5 GSDMB EIF2S3B HIF1AN
NUDT13 TPD52L1 CTAGE8 VIT RTL3 GALNT8 PITRM1 OR1Q1 GLRA2 TSHB SUPT20HL1 ZKSCAN8 KRTAP21-1 TARP PCDHGB2 OR4N2 GKAP1 TRO SAP30 PDE6G OR5P3 KIF5A SPIC SPEF1 CTNNA2
ABI3BP BEST1 TFEC BDH1 CD300LD FATE1 PLGLB2 GIMAP5 LYG2 CA3 SLC38A1 KLRF1 VGLL1 SERTM2 PDPK1 TAS2R50 S1PR1 MUCL3 UBN2 ERICH2 CXCL10 TAAR9 MIURF CLCA1 OPRM1
IFNA7 OR1J4 DEFB110 KRTAP10-8 SMCO1 UGT1A4 CELA1 ZNF577 WFDC3 DNTTIP1 ZNF778 IGBP1 KPNA2 ZNF532 C1QTNF9B OR2G2 VTA1 OR6C3 CDH19 FBXO38 JPT1 SMC3 CFHR3 OR13C8 FCRLB
P2RY13 RTF1 NUP155 KLF17 ZNF134 MBD3L5 SLC17A6 OR6C6 FOLR3 RPL21 PPIG SNX20 FDCSP ARMCX5-GPRASP2 PDE8B PHF24 PPARGC1A OR2T6 ANGPT1 ALG9 RALGPS2 SH3BP5 MACC1 CROCC LMO3
DNM2 OR5K3 CTSS PSMD3 CLEC6A OR1J1 DLC1 OR5AC2 DKK2 AKAP17A LYZ DEFB116 FOLR2 FMC1-LUC7L2 ERC2 PRSS51 COPS3 HERPUD1 MCMDC2 STK31 DEFB107B PLS1 CYP4X1 SUN3 R3HCC1
FRMPD4 MRPL50 ATAD2 NTAQ1 OR8S1 PI15 OR2G6 SPATS2 OR4D6 CNGB3 PRAMEF19 KCNJ15 CT45A8 NLRP12 PDCL2 SPATA9 CLCA4 ABCB4 FGL2 OR2A25 ZCCHC13 RNASE1 WDR36 PODXL2 CBR3
TUT1 TNFAIP6 TMEM236 DMD RNASE2 CDKN1B SCYGR6 PACRG PPP1R21 PIMREG REP15 OR52B4 OR56B1 ADGRE2 OR52L1 LRRC17 TLR10 PROKR1 AQP4 ABCD2 AMY2B TAS2R19 LMO7 CLDN20 PSD4
TLR3 OR5J2 SPINK14 PECAM1 IFNA16 TAS2R60 SPRY3 PSMC2 ICAM4 TCF12 OR6M1 CSF2RB MTMR1 ITGA6 OTOL1 UBE2NL TMEM144 ITM2C BTNL8 TEX14 IGBP1C SLC36A1 CNTNAP2 SLC17A4 DDX18
UBA5 HSD3B2 P2RY14 CEP15 OR5AS1 SNX31 CRB1 CTNNB1 MKRN2OS NLRP8 OR2T8 ZNF658 GSTA4 UBXN4 OR5AK2 KIFC1 OR4N4 CABP7 MAP3K19 NR5A2 TRPV6 UTP6 ARMCX3 RIOX2 KCNA2
SLC31A1 CCL15 FGFBP2 GUCA2A AOC1 PIKFYVE AKR1C2 OR56A4 CHRNA6 KRTAP4-4 SMAD4 PDE1A PSMG4 NPRL2 RFT1 ZNF358 VPS13D PRDX5 POLA1 HMGB4 SPINT4 OR2L5 SENP2 AKAP12 OR1B1
SLC16A9 IL12RB2 NME7 TRIM59 OR52A5 GRID2 KCNS3 DAZL TRIQK GYPE DYRK3 CFTR CEP350 OR9I1 DDX1 XRCC4 HSD17B13 ANTXR2 GUCA1C FOXO4 NAT8 MIPEP NOMO3 NOMO1 NME9
KCNJ16 VDAC3 SPANXA2 DNAJB7 SPIN2A CYB5R2 NYAP2 PROX1 MUCL1 BOLA2B FRG2C TMED10 MS4A3 RAB40A LRRC53 TMC2 GREM2 NMRAL1 LIPF LECT2 STAMBPL1 ARHGAP18 BMP10 PTPRC ALDH7A1
WFDC10B PCDHA2 PMPCB ZNF479 ZP2 WDPCP ZDHHC22 ADGRG7 DDC DHRS7 MMRN1 OR5L2 OR8K1 ESYT1 ZC3H10 TMEM232 MARCHF7 SSU72L3 SSU72L5 CHEK1 DEFB107A FGF12 TMEM145 TRIM39-RPP21 CLRN3
CHMP4B XIRP2 DHRS9 NCR1 EXOSC8 VWA5B1 PDXP MS4A2 AKNA ZNF30 SYNPO OR2L3 GET1 OLFM3 KRTAP19-6 IPO11 GCNT7 PLEKHF2 ASB15 SERPINB7 OR4K13 GPR52 CCDC196 CDH10 SCD
ZNF548 OR5H1 MYL2 TTC8 TNFSF13B FMO3 RUNX1 GAP43 OR2T5 GMNN OR4D10 SWT1 RAB2B SLC22A1 SH3BGRL HMGN5 OR2B3 CEMIP2 HDHD5 XAB2 OR8J3 TAC4 SLAMF7 CLPB IDH3B
SULT1C3 C2CD2L UBXN10 TRAFD1 PPP2CB HESX1 APPL1 LYPLAL1 ZSCAN5C KLK14 NANOS1 ABHD2 KLKB1 MADD SLC14A2 SMR3A CFAP68 DLAT ITIH3 ST3GAL4 PTTG2 DUSP28 MAPK7 JCHAIN ZNF514
ZNF2 UFL1 SETD4 SOAT2 UBASH3A ZNF431 OR6C4 GDA PCSK6 IL7R OR4E1 SMARCA2 CXCR6 ITPRID1 MRPS30 OR6K2 FMNL2 KIAA0408 CCDC179 OR4X1 GUCA1ANB-GUCA1A SUSD1 AZIN1 POTEJ OR9Q1
SLC9C2 IQCF1 SAP18 REG4 POU2F3 PLAC8 DSG4 PCDHGA5 DEPTOR RAMACL PDHX OR2L2 H1-7 DEFB127 SRP19 MRGPRE SEC14L4 CHRM5 PRSS16 VMA21 EIF2B5 EIF3F CALHM5 RTP1 TMPRSS11A
FAM236A RSPH4A G6PC2 ANKRD34C OR6B1 DEFB128 GNAT3 LUC7L3 C4BPA ZNF654 WWTR1 SPON1 RRAGB MLLT10 IFTAP SPAAR MEI4 DSG1 CTPS1 OR5T3 HDGFL1 DDHD2 TREM2 TNMD CCDC91
IFNA10 ACOX2 GLYATL3 CPA4 HLA-DQA2 HS3ST3B1 CBLN2 TRIM6-TRIM34 PPL MYRFL DYNAP ST7L PLAU SPMIP5 CYP4B1 IFIT1B CCL8 NOL10 ADGRL2 HINFP DPEP1 JAGN1 GALNT5 HAO1 DGKB
FBXW10 PMP22 TTLL3 MRAP2 WWC1 IFI44 GPR18 CCDC125 BPY2B BPY2 DEFB105A ANKS4B E2F6 ANKRD42-DT WNT2B POLI EPG5 MAGEC3 RASSF4 ZFYVE19 SRPX2 ERMN GPSM3 OR5AP2 ASIC1
DNPEP CYTIP NMBR OR7A17 OLR1 PCDHB1 ZNF317 OR5D13 SCG2 CD207 TRMT10C UGT2B4 ZNF286A ZNF331 MAS1L PCDHGA10 CD3E YKT6 OR6Y1 METAP2 ADGRL4 ZNF268 ARMC12 ARL8B DCAF8L2
TYR SPRR2E CTU1 INTS5 PSMB2 CLEC2A CD163 NAALADL1 MKRN3 GPR34 OR4F17 TRPC6 TRIM43 LIAS RPL9 RAPGEFL1 CSNK2A3 OR56B4 RIOK1 INPP1 GP5 FAM13A SMAD1 ANGPTL3 OR5K2
HTR3E EYA4 FPGT-TNNI3K PAPPA2 TMEM128 TSNAX-DT TCF7L2 EPCIP MINAR2 H2BC4 MGAT4C RTL9 DDI1 NCS1 TCAIM GNRH2 PRMT1 ZNF112 STRADB ERH KRTAP9-3 OR12D1 NUBPL DHX34 CEP290
OR52N1 B3GALT5 TMPRSS4 RXFP2 SYT9 CPA2 MAGEA9 OR6C68 TRIM42 ZNF460 FOXB1 NR1H3 CYP17A1 OR2M4 B9D1 ANK2 WDR41 RCAN2 SH2B3 THSD4 SLC22A13 SERF1A SERF1B TCEAL2 UBR2
SLC37A3 MAP2K4 GAGE12B RAB27B EVI5 NHLH2 KRT33B SPRR2B FMN2 MAGOHB HTR1E ZNF681 MMAA ZNF404 CHMP4C SOX12 MICAL1 CDC73 SCN3A ADGRB2 ARHGAP11A KRTAP3-1 IL36RN ZNRF1 CYP2C19
DYNC1I2 PRL EFCAB8 CAPN12 EEF1AKMT4-ECE2 WASH8P MAGEB10 BAZ2B SEC14L3 DEK MRPL30 GLYAT CMC1 SRRM1 HHLA2 MAK16 SKIC3 ERN2 DHRS7C FAM236C RBL1 GM2A TAAR6 TMEM184C SLC22A9
BAAT GEMIN4 RSRC1 HYAL4 TACR1 TC2N CFHR4 ST6GALNAC5 KRT36 GNRHR OR13C4 BPIFB4 ZFHX3 GALNT17 OR2B8 ARTN BET1 OR4K3 GORASP1 CFAP74 MS4A10 CSNK2A2IP PKN2 USP11 BCAT1
H2AC11 SLC39A8 FPR3 MYADM CABCOCO1 NDUFAF1 AP1AR ZNF416 IL38 CYP2A7 RRAD KCNJ2 AHR PLSCR5 LRTM3 FAM111A ANKRD20A1 OR10Z1 ARHGAP29 KCTD18 LCE3D ODAD2 DNASE2B CMTM3 TG
CLASP1 AIF1 KRTAP12-1 PACRGL TMEM52B PYDC2 GOLGA4 VENTX PRR20E HLA-DOB GCNT3 ATF7IP2 BMS1 OSTC RAB19 EEF1A1 PLXNA4 FAM240B PRRC1 DEFB118 IGFN1 CTAGE15 SSX4 SRSF11 LRRC40
TUBA8 VNN1 PCDHGA9 OR2M5 CAMKK2 PLPPR2 ARHGEF18 VRTN ABCD4 TPD52 PHKG1 YJU2 DMTF1 PCDHB5 IL13RA1 URI1 ZNF708 TSHR AP4S1 OR1J2 CPNE8 CLEC4M SKA3 MRPL57 HPGDS
TFF1 CGB5 TAS2R1 MTHFD2L THBS1 HSD3B1 CNRIP1 SRFBP1 ZNF671 RWDD1 KRTAP12-2 OR1S1 IGSF9 HTRA4 MPG ACMSD NPIPA5 SMR3B ASIC4 SLC4A4 ABRAXAS1 HOMEZ DEF6 OR52E2 SPSB4
PLGLB1 DEFB109B OAS1 VPS41 GATA4 RNF128 HSFX4 INSL5 PCNX4 LPA GPATCH2L CCL22 ARMCX5 OR10J5 ASB14 SLC1A3 CRYBG2 IL17F
